Phenotype: embryonic skeletal joint morphogenesis
Species: Danio rerio
Database: ZFIN single-gene phenotypes, by affected structure or process
Description: The process in which the anatomical structures of skeletal joints are generated and organized during the embryonic phase. A skeletal joint is the connecting structure between the bones of the skeleton.
Identifier: GO:0060272
Parent terms: is a embryonic skeletal system morphogenesis; part of embryonic skeletal joint development
Aspect: biological process

Genes whose perturbation gives this phenotype (3):
- barx1 (BARX homeobox 1): (disrupted) EKW + MO1-barx1 ZDB-PUB-080707-2; (process quality) EKW + MO1-barx1 + MO2-barx1 ZDB-PUB-080707-2
- kcnk5b (potassium two pore domain channel subfamily K member 5b): (process quality) kcnk5b<ty86d/+> ZDB-PUB-090123-9
- disp1 (dispatched RND transporter family member 1): (process quality) disp1<tm15a/tm15a> ZDB-PUB-091215-20
